Organism: Danio rerio
Source: ZFIN single-gene phenotypes, by affected structure or process
Aspect: biological process

Genes whose perturbation gives this phenotype (3):
- mib1 (MIB E3 ubiquitin protein ligase 1): (disrupted) mib1<ta52b/ta52b> ZDB-PUB-070330-32
- foxi3a (forkhead box I3a): (disrupted) AB + MO4-foxi3a ZDB-PUB-070330-32
- dlc (deltaC): (disrupted) dlc<tit446/tit446> ZDB-PUB-070330-32; (disrupted) dlc<tw212b/tw212b> ZDB-PUB-070330-32

Further genes annotated to more specific terms (2):
smad1, smad5

Phenotype: ectoderm development
The process whose specific outcome is the progression of the ectoderm over time, from its formation to the mature structure. In animal embryos, the ectoderm is the outer germ layer of the embryo, formed during gastrulation.
Identifier: GO:0007398
Parent terms: is a tissue development; is a animal gross anatomical part developmental process
Child terms with annotated genes: ectoderm formation (2); ectodermal cell differentiation (2)
